Gene list: X-linked external auditory canal atresia-dilated internal auditory canal-facial dysmorphism syndrome ORPHA:500188
Species: Homo sapiens
Database: Enrichr library Orphanet Augmented 2021
Set type: genes associated with a disease
Resource: http://www.orphadata.org/

Genes (101):
- AADAT (aminoadipate aminotransferase)
- ADGRL2 (adhesion G protein-coupled receptor L2)
- AGAP1 (ArfGAP with GTPase domain, ankyrin repeat and PH domain 1)
- AMOTL2 (angiomotin like 2)
- ANK2 (ankyrin 2)
- ARHGEF25 (Rho guanine nucleotide exchange factor 25)
- B4GAT1 (beta-1,4-glucuronyltransferase 1)
- BACE1 (beta-secretase 1)
- CACHD1 (cache domain containing 1)
- CACNA2D1 (calcium voltage-gated channel auxiliary subunit alpha2delta 1)
- CAMSAP2 (calmodulin regulated spectrin associated protein family member 2)
- CAP2 (cyclase associated actin cytoskeleton regulatory protein 2)
- CHN1 (chimerin 1)
- COL6A1 (collagen type VI alpha 1 chain)
- CPE (carboxypeptidase E)
- CRMP1 (collapsin response mediator protein 1)
- DAB2IP (DAB2 interacting protein)
- DDAH1 (dimethylarginine dimethylaminohydrolase 1)
- DIP2C (DIP2 acetate--CoA ligase C (putative))
- DPYSL3 (dihydropyrimidinase like 3)
- EFNB3 (ephrin B3)
- EPB41L1 (erythrocyte membrane protein band 4.1 like 1)
- EXD2 (exonuclease 3'-5' domain containing 2)
- FAM171A1 (family with sequence similarity 171 member A1)
- FAM171B (family with sequence similarity 171 member B)
- FGD1 (FYVE, RhoGEF and PH domain containing 1)
- FHOD3 (formin homology 2 domain containing 3)
- FNDC4 (fibronectin type III domain containing 4)
- GLRB (glycine receptor beta)
- GPC1 (glypican 1)
- GPC6 (glypican 6)
- GPR176 (G protein-coupled receptor 176)
- GPRASP2 (G protein-coupled receptor associated sorting protein 2)
- GPRASP3 (G protein-coupled receptor associated sorting protein family member 3)
- GPRC5B (G protein-coupled receptor class C group 5 member B)
- GSTA4 (glutathione S-transferase alpha 4)
- HSPA12A (heat shock protein family A (Hsp70) member 12A)
- KHDRBS3 (KH RNA binding domain containing, signal transduction associated 3)
- LARP6 (La ribonucleoprotein 6, translational regulator)
- LRCH2 (leucine rich repeats and calponin homology domain containing 2)
- LRP6 (LDL receptor related protein 6)
- MAGI1 (membrane associated guanylate kinase, WW and PDZ domain containing 1)
- MAP1B (microtubule associated protein 1B)
- MAP2 (microtubule associated protein 2)
- MAP6 (microtubule associated protein 6)
- MAPK8IP1 (mitogen-activated protein kinase 8 interacting protein 1)
- MARK1 (microtubule affinity regulating kinase 1)
- MEGF8 (multiple EGF like domains 8)
- MMP16 (matrix metallopeptidase 16)
- MOCS1 (molybdenum cofactor synthesis 1)
- MPDZ (multiple PDZ domain crumbs cell polarity complex component)
- MPP2 (MAGUK p55 scaffold protein 2)
- MTSS2 (MTSS I-BAR domain containing 2)
- MYH10 (myosin heavy chain 10)
- NCKAP1 (NCK associated protein 1)
- NCS1 (neuronal calcium sensor 1)
- NDRG4 (NDRG family member 4)
- NLGN1 (neuroligin 1)
- NLGN2 (neuroligin 2)
- NRSN2 (neurensin 2)
- NUAK1 (NUAK family kinase 1)
- NUDT12 (nudix hydrolase 12)
- OBSL1 (obscurin like cytoskeletal adaptor 1)
- OCRL (OCRL inositol polyphosphate-5-phosphatase)
- PCDHB10 (protocadherin beta 10)
- PCDHB12 (protocadherin beta 12)
- PCDHB15 (protocadherin beta 15)
- PCDHB5 (protocadherin beta 5)
- PCDHGC3 (protocadherin gamma subfamily C, 3)
- PFN2 (profilin 2)
- PREPL (prolyl endopeptidase like)
- PTPN21 (protein tyrosine phosphatase non-receptor type 21)
- PTPRG (protein tyrosine phosphatase receptor type G)
- RAB23 (RAB23, member RAS oncogene family)
- RBFOX2 (RNA binding fox-1 homolog 2)
- SALL2 (spalt like transcription factor 2)
- SEPTIN8 (septin 8)
- SGCB (sarcoglycan beta)
- SHC2 (SHC adaptor protein 2)
- SLC22A17 (solute carrier family 22 member 17)
- SLC4A3 (solute carrier family 4 member 3)
- SLIT2 (slit guidance ligand 2)
- SMARCA1 (SNF2 related chromatin remodeling ATPase 1)
- SMIM10L2B (small integral membrane protein 10 like 2B)
- SNX7 (sorting nexin 7)
- TBC1D16 (TBC1 domain family member 16)
- TCAF1 (TRPM8 channel associated factor 1)
- TCEAL7 (transcription elongation factor A like 7)
- TEAD1 (TEA domain transcription factor 1)
- TENM3 (teneurin transmembrane protein 3)
- TMEM237 (transmembrane protein 237)
- TMEM47 (transmembrane protein 47)
- TMEM59L (transmembrane protein 59 like)
- TRAM1L1 (translocation associated membrane protein 1 like 1)
- TRPC1 (transient receptor potential cation channel subfamily C member 1)
- TUB (TUB bipartite transcription factor)
- TUSC3 (tumor suppressor candidate 3)
- UNC13B (unc-13 homolog B)
- WASF3 (WASP family member 3)
- ZFYVE9 (zinc finger FYVE-type containing 9)
- ZNF112 (zinc finger protein 112)
